Pathway: BIOCARTA_CARM1_PATHWAY
Species: Rattus norvegicus
Database: MSigDB C2, Enrichment Map gene sets
Note: members projected from human orthologs

Genes (9):
Carm1, Creb1, Crebbp, Prkacb, Prkar1b, Prkar2a, Prkar2b, Rara, Rxra
